Relations of Homo sapiens NDUFA4 in MSigDB transcription factor motif sets, through Pathway Commons

NDUFA4 has its expression controlled by CEBPD; ETS1; ETS2; MYOD1; NHLH1; POU2F1; REPIN1; TFAP4; ZBTB14.